Organism: Candida tropicalis MYA-3404
Source: Gene Ontology annotations
Aspect: biological process
Evidence codes: IEA electronic annotation

Genes annotated directly (3):
- BEM1 (phosphatidylinositol-3-phosphate-binding protein): acts upstream of or within, IEA
- CDC42 (Rho family GTPase): acts upstream of or within, IEA
- CLN3 (cyclin): acts upstream of or within, IEA

Further genes annotated to more specific terms (3):
- MYO5 (myosin 5)
- CRZ1 (DNA-binding transcription factor)
- INT1 (Int1p)

GO term: cell budding
A form of asexual reproduction, occurring in certain bacteria and fungi (e.g. yeasts) and some primitive animals in which an individual arises from a daughter cell formed by pinching off a part of the parent cell. The budlike outgrowths so formed may sometimes remain attached to the parent cell.
Identifier: GO:0007114
Parent terms: is a asexual reproduction; is a reproductive process in single-celled organism; is a cell division
Child terms with annotated genes: axial cellular bud site selection (1); bipolar cellular bud site selection (2)
